positive regulation of mitotic actomyosin contractile ring contraction
Nakaseomyces glabratus CBS 138, Gene Ontology annotations

Any process that activates or increases the frequency, rate or extent of mitotic actomyosin contractile ring contraction.

Identifier: GO:1903473
Synonyms: positive regulation of contractile ring contraction involved in cell cycle cytokinesis involved in mitotic cell cycle; positive regulation of cytokinesis, actomyosin ring contraction involved in mitotic cell cycle; positive regulation of mitotic actomyosin contractile ring constriction; up regulation of contractile ring contraction involved in cell cycle cytokinesis involved in mitotic cell cycle; up regulation of cytokinesis, actomyosin ring contraction involved in mitotic cell cycle; up regulation of mitotic actomyosin contractile ring contraction
Parent terms: is a positive regulation of cytoskeleton organization; is a positive regulation of mitotic cytokinetic process; is a regulation of mitotic actomyosin contractile ring contraction
Regulates: positively regulates mitotic actomyosin contractile ring contraction
Aspect: biological process
Evidence codes: IEA electronic annotation

Genes annotated directly (3):
- CNA1: acts upstream of or within, IEA
- CAGL0G03047g: acts upstream of or within, IEA
- CAGL0G02805g: acts upstream of or within, IEA
